Relations of Homo sapiens ZFR2 in curated interaction databases, through Pathway Commons

ZFR2 interacts with APEX1 (BioGRID) [PMID 26344197]; ILF2 (BioGRID) [PMID 26344197]; RNF123 (BioGRID) [PMID 29676528].